byn (brachyenteron)
Drosophila melanogaster, TFLink, small-scale evidence

Targets (1):
- otp (orthopedia): DNase I footprinting,inferred by curator [ORegAnno,REDfly]; PMID 20965965, 26578589, 11850413
